nerve growth factor binding
Macaca mulatta, Gene Ontology annotations

Binding to nerve growth factor (NGF).

Identifier: GO:0048406
Synonyms: beta-nerve growth factor binding; NGF binding
Parent terms: is a neurotrophin binding
Aspect: molecular function
Evidence codes: IBA biological aspect of ancestor; IEA electronic annotation

Genes annotated directly (1):
- NGFR (nerve growth factor receptor): enables, IBA; IEA

Genes annotated directly: enables, IEA (4):
FURIN, NTRK1, SNRPA1, SORT1
